Organism: Drosophila melanogaster
Source: Gene Ontology annotations
Aspect: biological process
Evidence codes: IDA direct assay

Genes annotated directly (1):
- Tbh (Tyramine beta hydroxylase): involved in, IDA PMID:16452672

GO term: regulation of forward locomotion
Any process that modulates the speed, mechanical force, or rhythm of the anterior movement of an organism.
Identifier: GO:0043059
Parent terms: is a regulation of locomotion
Regulates: regulates forward locomotion
